Gene set: ZNF574
Species: Homo sapiens
Database: Harmonizome dataset JASPAR Predicted Human Transcription Factor Targets 2025
Description: zinc finger protein 574.  (NCBI Entrez Gene Database, 64763)
Link: https://ncbi.nlm.nih.gov/gene/64763
Set type: transcription factor
Association: target gene-transcription factor associations predicted using known transcription factor binding site motifs
Measurement: association by computational motif search

Genes (2500):
H4C15, TVP23C-CDRT4, RORA, SLC39A13-AS1, PLCXD1, WDFY1, AK1, FOXL3, CERS1, WRAP73, CDH23, CRTAC1, USP48, EXOSC6, CHEK2, ETF1, TSPY10, ANKRD10, ENTREP2, GRID1, PKMYT1, PRSS22, KAT6A, CORIN, DENND6B,
TBL2, COMTD1, RNF103-CHMP3, TP73, ADCY8, ZFYVE28, SATB1, C1QTNF5, ZFPM1, KIAA1549, HAPLN4, GSDME, LTBP3, SCO2, B4GALT5, FARP2, CLASP1, SMIM29, CFAP99, PTPN18, NECTIN2, LIME1, ZNF367, CREB3L4, CNRIP1,
STK24, UNC13D, MAFB, ADRB3, SCX, ARFGEF1, KDELR2, PIANP, IGSF9B, CPVL, RNF170, CBX6, ANKRD16, MRPL13, TBPL2, RHBDL1, GTPBP6, SEC14L2, PRR20E, PDE8B, H3C7, H2AC11, FNTA, CD99, SAMD4A,
ADAR, SRMS, SNX3, BMP7, ABCD1, HRH3, GDNF, RGPD6, TMEM250, RNF216, SPPL2A, GUCY1A2, DNAJC11, SYPL1, TIGD3, CORO1B, HOOK3, RNASET2, STKLD1, SPAM1, NDUFB10, SLC24A4, TMEM163, PDCD1, JMJD8,
MPC1, WNT7B, PAX3, CACNA1B, CPNE2, BCL11B, CLSTN1, MRPL23, PIEZO2, ANKRD13C, KCND1, JPT2, CAMK2N2, SHISA6, CTNND2, CACNB4, ESYT3, VARS1, SUMO2, TESC, SBNO1, SLIT3, TMEM245, FGF4, NPY4R2,
CIB2, PEX10, KCNH3, LHX4, RAB6B, USF2, NSDHL, SLC39A4, PRKCA, DUSP12, TAPT1, PHF2, RTL8B, SP4, CCDC154, EDN2, DMTN, IDNK, MIB1, USP34, CCNK, DOK7, HSF1, COL16A1, NOG,
PPAN-P2RY11, FAM241B, SLC25A21, BRD1, EN2, CPSF1, CDAN1, CTDP1, SEMA7A, TRIM47, AXIN1, DNER, NINJ1, POU6F1, TDRD9, DOCK4, PEMT, FZD7, PHTF1, ZCCHC10, AJUBA, SGPP1, ENOX1, KHSRP, AK8,
AMZ1, SLCO4A1, TNFRSF10C, WNK2, HOMER2, KIF1C, TRABD2B, KYAT1, ATP2B4, NELFB, AP3B2, ADAMTS3, CNKSR3, PTGES2, SORT1, TTC6, KCNK12, HNRNPR, LEFTY2, KCNH8, SLC25A37, NAPRT, FOXD2, PABPC4, RNF130,
FAM25G, N4BP2L1, STK39, CCNA2, FOXJ2, GATA5, CADPS2, FABP5, TRPV3, IRX3, NEURL2, ASAP1, INPPL1, CDK17, MYO1E, MAGEA9B, DEGS2, SMAD6, CERS6, PRICKLE4, ABHD17B, ASH1L, NUDT19, ADAMTS2, SLC7A6,
GALE, PWWP2B, FASN, BRD7, GALP, IRX5, KIF26B, IDH3A, SLC2A6, SIRT1, CHD6, NOC2L, CISH, FBXW11, SLURP2, FOXI3, SEMA4G, ZNF319, SLC6A4, OCA2, AGO2, PACS1, CETN2, CNN2, CHAMP1,
IQSEC2, ERG, TRAPPC3, ICMT, TSC22D1, AP3M1, GJD3, TEX22, SREBF1, VTI1B, CPSF3, GNA11, DLGAP4, FAXC, CCDC169-SOHLH2, SLC27A6, MUC6, DNAJC25-GNG10, ZNF512B, ITGB1BP1, ENG, FBH1, TYSND1, ZNF860, FRMD5,
CTBP1, GRTP1, USHBP1, KDM2A, JRKL, DVL1, GDAP2, TSPAN9, CSMD1, PPP2R3B, LTO1, SEC14L3, ACRBP, MCFD2, ASMTL, PDE7A, TWIST2, EEA1, FAHD2A, GEMIN4, WEE2, DENND11, ATAD2B, MRPL12, KIFC2,
VRTN, ABCD4, RRP8, ABHD3, LIN9, ST20-MTHFS, CFDP1, BOP1, TRAPPC14, ITGB3, SS18L1, NDRG3, POFUT4, NCBP3, APCDD1, CLCN6, CEBPB, CCNO, ADGRG3, PPP1R2, SFRP5, RPS27A, DLL4, TANC1, CLN3,
PRELID2, FUT7, DLEU7, CSNK2A2, TXNRD2, SRXN1, RNF44, PDGFA, RGS9BP, PTGER4, POU2F1, CXADR, DOCK5, HP1BP3, MYL11, GAL3ST3, SKP1, METTL24, ECE1, FAM174C, VENTX, IER5L, CTBS, NAP1L3, CORO2A,
HRURF, CDK9, SURF4, POLR1D, TMEM132C, UHRF2, IL13, EP300, NDOR1, RASSF3, SSX2IP, PYGB, NPPC, HMX1, PRDM15, TOMM20, ABO, ARPIN-AP3S2, ZFP3, NUAK1, SAMD14, TREM2, INSYN1, WDR4, NDUFV3,
GPC1, DNAAF9, COL8A2, NRG3, SOWAHC, SALL3, TXN2, PRKD2, TMED7-TICAM2, RASGRF1, PROSER3, PROKR2, NOXA1, AQP12A, USP25, EEIG1, RAB33A, KIF13B, AJM1, BAALC, SMIM43, PIGA, IFFO1, FAM120B, PHGDH,
MFHAS1, PTPRK, GAMT, SLCO6A1, TCAF2, JAG1, CACNG4, GALNT15, IRX1, NOL4L, UPP2, ZSCAN18, PFN1, HAPLN3, HECA, SOX8, CAMK2N1, DENND5B, CASK, NKX1-1, KLHL27, GREB1L, SMG6, PRR33, PRR18,
RSL24D1, LNX2, PTPN5, ATP6V1H, DHH, MSTO1, BMP1, DKKL1, PEA15, AVPR1A, PAWR, LONP1, DGCR6L, TTC22, TMEM150A, ULK2, FCHSD2, PLEKHG4B, CLIP3, ANKS1B, TNNI2, KCTD12, L1CAM, SMIM32, TEX261,
TMEM132E, SLC35D3, ZBED4, UBE2G1, ZNF14, KLHL17, NPDC1, CFL2, PCDH7, ZNF497, YIPF6, ALK, LRRC7, CANX, ENTPD2, PPP2R5A, ERI3, ATP1A2, MSRB2, UCN2, ZNF696, NECAB3, SELENOO, DCD, OSBP,
TTC39B, TPGS1, STAB1, USP35, MAP3K3, SNTG2, TBX21, PKDREJ, GABBR2, ADRA1D, ZNF425, ZNF398, CEMIP, S100A9, KCNC1, LGALSL, TNFRSF21, AKR7A2, CNIH2, SELENON, PDXK, KPNA3, GRIP2, LAMA5, WASHC1,
DBH, TSPAN10, SNRPD2, MAP7, ANKRD18B, ZMYND19, RIMS1, TSHZ3, INF2, TXNDC5, PRKCSH, HSPG2, MIGA2, SUGP2, EML5, PHLDA1, CA8, ZNF672, ARV1, AMMECR1L, ASCL1, PKDCC, PLXNA3, TRPT1, LIMD2,
ARHGAP26, SLC19A2, ZBTB25, SLC25A1, SLC18A3, RGS12, PYGM, MIA3, GNAQ, F8A3, CD248, QRICH1, PIP5K1C, HERC4, PLCH1, SMOX, TBC1D24, PLLP, ACOT7, MXD4, ZNF439, PRKCE, SLC24A3, XPO7, MFSD2A,
SBK1, TTC13, FLII, GPR27, HES5, SHANK1, ABHD15, ANXA2R, ISM2, SGSH, RAB22A, BRAT1, TELO2, FOXF1, ZNF260, JUND, TTC7B, C1QL2, EZR, SND1, PSD2, COL23A1, CCDC82, CAMK1D, STK26,
CCDC74B, SLC12A7, CACNA2D2, SPATA2L, CCS, TBX20, PJVK, ANTXR1, PRICKLE1, UCMA, WDR47, PA2G4, TSTD1, IGFBPL1, KCTD11, SLC2A1, RNASEH1, CENPX, KCNH4, KCTD8, AP1S3, CHKA, ENTREP3, ABCB6, LRRC14B,
ST6GAL2, HNF1B, NUP153, MPST, TUBA1B, PLD5, YY1AP1, CELSR2, CALML5, SH3BGRL, ATP2B3, TTF2, PSMG2, ADAMTSL4, NDUFAF8, PTCD1, ATP5MF, ATP5MF-PTCD1, CXCL16, KMT2C, DPEP3, TPD52L2, DOK3, ILKAP, MRPL38,
STIMATE, KLF2, ITIH3, MANSC4, TMED8, SPIRE1, ADGRL1, PSME2, PDZD4, ARRDC1, ZNF511-PRAP1, DNM1, ERBB3, KCTD1, TMEM68, PARL, SCARF2, ILK, ZNF621, CD99L2, PYDC1, SETD3, USP37, SLIT2, B4GALT1,
NRBP2, EIF3G, NXPH3, SMG1, SEMA5A, NCBP1, TSPAN14, IRS4, CDCA8, AIRIM, MTHFR, PPP4R3C, TMEM208, ARL8A, MEIS3, PSTK, STRN, ATP5MJ, ERVH48-1, POC1B-GALNT4, SF3A2, NACAD, TFAP4, WDR90, ZSCAN21,
GAS7, DUSP2, ZDHHC1, ORC6, CNBD2, SUN2, DNAL4, LRRC26, TCAP, HMGB2, MAN1C1, CEP131, RABL2B, SPDYC, MMS19, DENND5A, TCIRG1, SAFB, AVPR1B, SYT6, SPACA9, WDR27, FZD8, ZNFX1, GPR101,
MDGA1, SNX2, TMEM203, HECW2, POLR2J3, ZDHHC7, HIF3A, TTC39A, NOTCH2NLB, GLUL, ZSWIM4, KHDRBS3, TAF4, TLCD4-RWDD3, IMPA2, APLN, SLC35E4, KCNA5, LPCAT1, VPS13D, NELFA, ACTR5, SERBP1, ERLN, VPS9D1,
CTXND1, PLAAT5, MRPL14, SH2D5, MZT2A, KCNQ2, UBE2J2, MATN1, NECTIN1, ZNF277, TRIP6, UBL4A, FAM47E-STBD1, KLF15, HDAC10, ZNF436, KDM6B, SLC6A3, SLC29A2, BORA, MZT1, DZIP1, VMA12, SEMA3F, FAM133B,
SSH1, FAM131B, PLXNB1, SCRIB, YTHDF1, RIBC2, SMC1B, NFU1, FUOM, LY75-CD302, RNF123, FAM76A, WDSUB1, MYO7A, MIER2, PDE4C, SNX25, KIF17, TSPAN17, PUSL1, TUSC1, ADRA2B, TRANK1, SPIN2B, TMEM132D,
TMEM52, BCL11A, TENT5B, ELOVL2, FOXRED2, LRIG1, ISM1, UBE2O, PET117, AKAIN1, PPP1R14C, LRRC38, RPL37, FAM193A, VSX1, SLC6A19, EMILIN3, GBE1, QARS1, USP42, GJC2, CDPF1, ARHGEF3, SLC25A2, MCM9,
SLC7A4, DESI2, PM20D2, BAZ1B, LAPTM5, CLMN, ZNF703, HDAC4, CLTRN, MTCL1, PCMTD1, REST, TMEM89, CHRFAM7A, SDC1, KCNJ18, TTLL9, DUSP15, FANCA, DLG5, PIK3R5, ACBD4, CDC16, RPS6KL1, RELT,
TRMT61A, LAMTOR2, ARHGEF19, CYB5R3, GRB2, RAP2A, LTC4S, DIP2A, LPAR1, DIDO1, OXT, RAB3IP, NMRK1, GALNT9, HMGN4, TUBG1, DUT-AS1, CCDC69, ARHGAP32, PMF1-BGLAP, SAMD11, ATP8B1, MAN1B1, RIPK4, NAAA,
KCNQ3, GTF2IRD2B, ERVMER34-1, TNRC6C, AKIRIN1, MED15, STAT5B, MYO15A, FAM78B, SMURF2, RNF213, FOXS1, FAM107A, CD37, IFNGR2, ABCA7, ST6GALNAC4, EXD3, MLYCD, MMP15, HS3ST6, LNX1, HES4, GSC2, TARBP1,
RSBN1, PIEZO1, CPLX1, STK10, LPCAT3, INTS12, LBX2, ZNF736, PGAM4, LEP, AQP5, RGS17, RTL8A, SYTL4, NCOA3, CPEB3, DSC3, GSE1, MICALL1, ING3, WDR53, COPS3, SERPINB6, FCGBP, ABCB10,
TMEM164, RBFOX3, EPS15L1, INSM2, ZNRF1, RPRM, DAGLB, ARK2C, CCDC102A, GOLGA2, B4GAT1, CDC25A, DNASE1, SLX4, TFF1, PDXP, CABLES2, ZGLP1, CLEC4F, CDH24, PDK3, PDS5A, HYI, DUSP3, DMPK,
OSER1, SHKBP1, CMTM4, NUP210, CHAF1B, SRPK1, IGF1R, GPLD1, TRIM27, PHRF1, ALDH1B1, ATP9B, HOXA4, VDAC2, ADARB2, HIPK2, CIZ1, MATN3, CHST3, PTPMT1, PPP1CA, EPS15, MICALL2, FNDC4, NOVA2,
TRIM52, HSPB6, ZNF761, RIIAD1, EXOSC10, PCED1A, LRRTM1, SLC66A1, MPO, RAPGEFL1, NEMF, WNT7A, PIAS3, IGF2BP2, SLC60A1, ITM2C, ELOA2, IFFO2, RIPK2, GAB2, KNCN, CHST2, PLXNB2, VDAC1, RGMA,
RAB40B, ZFR, CACNA2D1, ETFA, ACAP2, CHST6, COLEC12, CHST1, SCN4A, SLC16A13, LILRA6, TNFSF9, UQCC5, RAPH1, AGRN, NOVA1, CHRND, MKI67, DNAJC25, SLC2A4RG, RRP1B, INPP5F, TMEM65, STX1A, RYK,
RBM15, NACC2, MAP3K6, SNAPC2, HYCC1, PTGER3, GADD45A, LPIN2, LMF1, SLC25A29, MAN1A2, ZNF732, ALKAL1, AKAP8L, MFGE8, ST3GAL2, MLXIPL, NRP1, MYCL, KDM7A, NUDT22, PPM1H, GAPDH, OBSL1, CFAP276,
ARHGDIG, AMPD3, XPO5, ADAMTSL4-AS2, KCNJ10, SYNE4, ZNF83, DUX4, AGFG2, PDGFB, RASGEF1A, TJP2, CRHR1, LIG4, S100A8, LRRC47, CREBBP, INSYN2A, SLC16A14, NPFFR1, DUSP5, FAAP20, RASEF, IFT140, RAB31,
PLEKHA2, ASTN2, BAIAP2L1, LBHD1, LIN7A, ITGA2, GPR155, RRS1, SCD5, TRAM2, ZMYND8, KALRN, RING1, LRP5, CSF2, ZNF704, KCTD21, FOXL2NB, FOXL2, ADAM19, LRRC3, NADK2, DPYSL4, RBM38, CADPS,
SLC25A24, CREB1, NETO2, HNRNPU, SPTBN5, TENT4A, CTNNAL1, IRF2BPL, STARD7, NTAN1, RIN3, SRSF12, REEP1, AP5B1, TTLL1, UBR5, ANKFY1, B3GALT4, ATP6V1E2, ALPL, ACVR1C, CD164, IL17RC, DRGX, SIGMAR1,
BCAR1, SUSD2, ARHGAP12, LGALS7B, ROM1, CALR, GARIN5A, PEDS1, STARD8, LRRC14, SMIM24, RRBP1, ALDH3B1, TMDD1, UBXN2A, GLIPR2, GALNS, LEMD2, APBB3, SLC35A4, CDCA2, ATP13A1, OPN1SW, USP3, DOCK6,
SMARCD3, TRIP10, CLEC4D, DIP2C, EGLN1, PAX1, NOD1, CSRNP2, ZCCHC14, ADO, PTK7, TUB, WHRN, F13A1, ARSA, EFNB3, POLR2L, HMGCS1, HPCA, CNN3, ASMT, UCP2, PIK3R1, BSX, LRRC45,
ZNF232, NR6A1, YAP1, HSD17B1, NDRG2, EDEM3, CAPZB, KANK2, ULK3, RANGAP1, SNAP91, ACTC1, SERTAD2, DPF1, PRKRA, SOWAHD, CACUL1, CLIC3, CIAO3, CCL3, APPBP2, PIGF, TCF20, TNRC18, NTNG2,
DSTN, FBXL20, EPS8L1, SPPL3, BARX2, RTN2, ADAM11, ATP5MC3, STRN3, TTC9B, PTPRE, BTBD1, DCBLD2, MAN2B1, WDR83, RNASEH2A, WDR3, KIAA1549L, GRSF1, VAX2, MRPL40, BRME1, SMIM10L2B, ADRA2C, DLGAP3,
RECQL4, CCDC87, TNFRSF4, PRKCQ, MCAT, IL12RB1, TMBIM6, SGMS1, RDX, NEFL, ZBTB7B, LCN8, HS3ST2, MYH9, FAM237A, ADCY4, LCA5L, EPHA1, ATP2B1, SCT, AIFM2, CES1, STIMATE-MUSTN1, PKN1, FXYD6-FXYD2,
VPS13A, LILRB5, ARHGEF4, CCNI, ANKRD36, BBLN, PTGIS, USP24, BNC2, EFNA5, PYGO1, CDO1, PPP1R3B, CA2, VPS37C, PRSS56, SAMD15, PRR3, BBS9, RBMY1D, KIF15, FBXO43, IRAG1, KLHL42, GNA13,
EHMT1, CHRNG, C1QTNF12, FRAT2, GPR31, CAMTA2, GPR25, TMEM120B, CNFN, TMEM276-ZFTRAF1, XTBD1, ODAD2, KATNBL1, PTPN1, UCKL1, SEPTIN1, CAPN15, NANP, PPHLN1, YAF2, RNF115, ZNF197, INPP5K, NEK4, FZR1,
BICDL2, MEAF6, BCL6B, NCSTN, GUCD1, RPL15, DTD1, BCL6, TSTD2, PSMA7, RNF38, RASD1, TMEM259, LMTK2, KRT76, CHST10, ZNF789, TMEM115, CISD2, PIAS1, ZNF142, LHB, LRRC4B, WNT6, MED4,
MBD4, BARHL1, SPATA17, GGNBP2, GJB4, BLTP3B, EML1, EIF4ENIF1, ZBTB2, HTR5A, CHSY1, PLAGL2, TMEM179, CNNM3, WWC2, ART3, RAPGEF1, SLC30A1, ERH, CAMSAP1, BCL7C, ARSJ, SS18, TGOLN2, HOMER1,
VPS35, RASGRP1, FHOD1, FAM171A1, RMI2, XPNPEP1, OSBPL7, FZD1, MTFMT, TONSL, CPXCR1, SOX6, ITPR2, PRTG, MEGF11, ZFTRAF1, LRRC37A3, LMBR1, CRYBG1, PRKCZ, GOT2, DCAF17, TLR5, DPY19L2, BRF1,
PCDHAC2, DNMT1, S1PR2, ADCY9, PANX1, NCAM2, CRB2, BMP2K, SRD5A1, NSUN2, LGR4, PTS, ZNF512, SH2D3C, SV2B, CLBA1, VSIR, STAU1, TENT5A, CLDN5, PCDHB16, FOXC1, RND2, TMEM120A, CLDN9,
KIDINS220, RBPMS2, STAT5A, LMO1, GIGYF1, DKK3, YWHAH, DCTN2, POLDIP2, KRT8, HTR6, PIM3, KLF3, PAIP1, WIPF3, SLC6A9, MARCHF1, MAF, CAMK2G, GOLGA6A, SP3, DRD1, KIF3A, GFRA4, PPP3CA,
PLK4, ZFP41, PIK3AP1, DCST2, DCST1, ZG16, SQSTM1, DPEP2, TMEM50B, GRIN2A, RHEB, SEPTIN11, SLCO5A1, KRT86, DNPEP, SGO2, VSTM2B, PITPNA, DBX2, PLPP5, SLC66A2, CCNH, SRRD, HPS4, FRMPD1,
STK4, CCDC188, PRICKLE3, CDC34, MYBL2, B4GALT7, PTPN3, PALM2AKAP2, KRTAP6-3, ACVR1, PLA2G2C, TEX30, SERINC4, CHRDL2, PPARA, PDE5A, SLC38A10, DGAT1, PTPRT, ITGA11, PNMA1, TM9SF1, BMP8B, PTGES3, HOXC13,
ACADSB, YRDC, TTI1, RPRD1B, SCAF8, MIPEP, HCAR1, LNPEP, EIF3K, MAP4K1, RPS6KA3, KLHL9, NFKB2, NCOA6, EPHA5, MCUB, ERP44, SPTB, RPL12, LRSAM1, ATP2C2, RABAC1, NIPBL, HNRNPC, DDOST,
FASTKD4, PHF21B, DNAJC4, SHE, METTL8, PPP6R1, MDGA2, DUSP28, ADAT1, EPB41L4B, ZNF180, PDZD8, CCDC78, LZTS1, DPYSL3, SLC16A3, NT5C, TMEM60, KLHL34, GLI2, DNASE1L1, CLUH, RBM22, SLC16A2, RNF114,
TRAPPC10, QSOX1, ICA1, SLC4A2, GLYAT, PRELID3A, SNX17, TPBGL, ANK1, SEPTIN10, MED23, ENPP3, SDC3, SLC38A1, IL20RA, PCDH10, PRPSAP1, RANBP9, PLEC, PNPLA7, ADAM33, PLEKHG4, ZBTB44, SETBP1, RABIF,
GLT8D1, EIF4E2, USP2, ZFAND3, MINDY4, SLAIN2, LTK, DLST, TRPC3, ZNF185, CYP26B1, HEG1, PDGFC, MAP3K2, B3GNT4, PYGL, MXRA5, KRTCAP3, SAP25, GFOD1, PTGDS, MCOLN3, CRIM1, TBX5, AP3S2,
FAM9A, H3C13, ZNF574, COIL, SLC48A1, FAM169A, HLA-DPA1, RPL26, GABRA4, VGF, SVIL, REEP5, SLC37A4, TAFA5, ZNF100, MTMR9, NGEF, QDPR, NCF4, ZNF212, PLA2G2F, HSPA1B, TMEM70, ELOC, GPR50,
GPR176, TEDC2, HOOK2, HTR1B, MAPRE2, CTXN1, PLCB3, USP39, KCNN1, STX5, TOP1MT, MVB12B, COL22A1, OPRD1, AXL, CIART, ANKH, NANOS2, LPIN1, TMEM276, CLDND2, SLC35B4, PIERCE1, KIF16B, TBC1D8,
CNOT11, KANSL1, NEURL1, ZNF503, RINT1, PWWP2A, PITRM1, PSD3, ABHD12, SOS1, ZNF768, PER3, BHLHA9, ACOT4, GTPBP8, GNB1L, RTL10, NPAS2, MNMIP1, NARS2, GPRIN1, IRF2BP2, COG7, AP4E1, HIBCH,
GJC3, GPR75, LRIF1, CRAT, DNLZ, MGRN1, MYO9B, HAUS8, ST14, CLCN2, SPIDR, GCLM, TBX10, ALG10B, DHFR, MRPS35, ZNF33B, SFMBT1, CDC42BPB, KDF1, BCORL1, KCNB2, KCNT1, CHRNA5, GUK1,
CEP57, APOBEC3G, JAGN1, ELL, COPS8, RAVER1, TIAM1, PLPPR3, ANO1, LEPROTL1, TTBK1, FAM76B, FGD4, SLC16A6, SPRYD3, TNFRSF6B, SSTR4, EDEM1, KDM6A, GMPPA, NFYB, ZNF821, NHEJ1, KIF26A, IRF5,
INCA1, CCDC85C, ZHX1, GADD45B, ZNF697, EFCAB14, NFXL1, TTC31, ESAM, WWC3, PRRT1B, NBPF10, SLC25A51, TMEM229A, PDZD2, UBTD2, TMEM234, HEBP1, SLC7A3, WDR54, ZBTB34, PHKA2, CPNE4, SCARF1, RHPN1,
MAP7D1, UPF3A, MGAT5, STRADA, RHOB, EPHB6, TIMM10, TMEM170B, SIX5, RPH3AL, ST6GALNAC2, HEY1, RAB6A, SFRP1, NWD2, NT5DC3, FBXO36, CNGA1, PHF21A, SERP2, SPNS1, TCF24, SUN1, RECK, TREML2,
ASPDH, PJA2, JMJD6, CRAMP1, FAM193B, SMIM22, SEPTIN12, MRPL41, PHYHIP, PID1, EHD4, FBXL8, CARM1, FKBP15, SEC31B, KRT19, GPS2, FZD9, CD93, TNFRSF13C, POU4F3, HHEX, CCL3L3, LOX, NT5C3B,
SYT8, SOAT2, TMEM266, RHPN2, ADGRG2, NDUFAB1, NLN, MT1M, VASN, GUCA1ANB-GUCA1A, DPF3, PGPEP1, INIP, GRIN3A, PGAM2, SHROOM4, ZDHHC12, OSTF1, STOM, JADE3, GOLGA6L24, CLCNKB, EML3, ITGB3BP, TMEM182,
SLC67A2, HACD4, RSPO3, SLC39A1, KDM4B, SEPTIN5, SEZ6, CASZ1, MPLKIP, CD59, JPH3, GPRIN2, ARPC4-TTLL3, ONECUT3, ZNF618, CBLN4, ERAP1, CTSF, KLF8, MPND, PRXL2C, CEP83, ZNF570, NR1H2, SESN1,
CEP57L1, TMEM179B, ZBTB46, AP3M2, CYP11B2, CCZ1B, ALDH18A1, REXO2, GMIP, CYLD, HCRTR1, LRBA, LAMA2, SLC12A4, FBXL5, LAMA4, H2AB2, PTPRS, IGSF21, HID1, CBX7, COXFA4, PRLHR, EOLA2, CUEDC2,
FLVCR2, HMX2, INTS10, TWIST1, SPMAP2L, MAPK13, KRT16, MCF2L, DEXI, NGB, RERE, TMEM59, LHFPL3, HERC2, NR4A2, LRPPRC, SYT10, SRSF10, PRB2, ADAMTS16, LRP8, NCOA1, SH2B1, ANKRD50, RGCC,
H1-0, TMEM230, PROSER1, NHLRC3, MMEL1, USP22, FTH1, GAREM1, LIMS2, DHX34, ATP1B3, PRICKLE2, CHMP4B, HBA1, HBA2, THUMPD2, CCNE2, ARHGEF16, GLRX3, C2CD4C, GJD2, SFXN5, CARD19, EMP3, GPSM1,
ACOT11, ARHGEF40, NR2F6, F2R, RPSA, DUSP11, MUC16, RTP4, FBXO41, PIKFYVE, GPR152, CABP4, ZCWPW1, GP1BB, TBC1D3G, MPPED2, CHDH, EVC, TGFB1, MATN4, SHROOM2, LDLR, ZNF25, RBM48, FTMT,
SESTD1, CACNA2D4, CKB, PXMP2, PGAP1, ARIH2, ITGA8, PEDS1-UBE2V1, SLC33A2, PPDPF, BIN1, KCNAB3, RNF4, NXPH1, MOGAT3, MRPS23, ZG16B, RSPO2, MYRF, LONRF2, AURKAIP1, NKX2-1, SLC26A1, BRD4, SOHLH1,
RHOD, MLEC, NFE2, COPZ1, BTBD9, PRSS21, SLC22A8, TBC1D10B, ELOF1, SLC27A3, DBF4, SLC25A40, WDR73, FNDC3A, SEMA4D, TRAF4, WTIP, NOTCH1, FAM149B1, ALOXE3, TTLL10, TLCD2, CIB1, CDX1, UNC119,
CD302, KIAA1671, SVBP, TMPPE, GLB1, C1GALT1C1, STXBP6, ZNF646, ERAS, SNUPN, PTPN9, ZBED11, ARL6IP4, TMEM221, PER2, MED13L, GMDS, OVOL2, ZYX, TLE4, GLCE, HES7, SMPD3, LRP2, MAGEE2,
ZNF747, CCDC92, RASL11B, CPEB1, GPATCH8, THBD, RAB43, ADAMTS8, TMED1, RNF223, H2BC4, ZDHHC11B, SHFL, RMC1, SLFN12, CCDC137, MYOD1, THAP7, EAPP, CTSD, TECR, NLRP3, GPR153, NUBP2, COX6C,
NDST2, WDFY4, NFIX, NEK11, TGFA, SRRM2, THAP11, PHLPP2, SMARCD2, PROK2, ZNF195, PRPF6, PREX1, NOL3, TEAD3, SRCIN1, ZNF205, XYLT2, DLX1, RELL1, LRRFIP1, FUS, GTF3C2, MARCHF8, GOLGA8K,
ANGPTL8, LRIG3, LRTM2, PGBD2, EFHD2, FAM246A, ARHGEF1, ZNF804B, MORN5, NDUFA8, WNT2, SIM1, VPS72, SOX2, MACROH2A1, CDH22, LRRC25, PTF1A, ZNF764, FMNL3, GLS2, NEDD4L, PNMA8B, COL4A3, CTNNBIP1,
PDPR, ANKRD13D, IQCN, GALNT10, RAB5IF, CERS3, NES, LHCGR, GREP1, FIBP, STAU2, NR5A1, FAM228A, PHF5A, LGALS12, MEGF9, TCERG1L, IQANK1, PURG, WRN, AK7, SLC25A39, ASH2L, CCRL2, HSPB7,
GLP1R, PARP6, GSR, EIF4E3, TLR9, SLC30A4, CARD16, USH1G, TNFRSF25, SLC41A2, GSKIP, ATG2B, IL6ST, SRRM4, FAM161A, LOXL4, INSIG1, RPS5, INMT, THBS3, YPEL3, TAF5L, GDPGP1, SVEP1, ICA1L,
IRX2, TLCD3A, SLC35B3, DNMT3B, EFNA2, TERF2IP, TFB2M, CNST, SEMA6C, BGLAP, ARHGAP23, KLRG2, HAND1, PTDSS2, NAT16, TXNDC16, SMYD4, PGR, SLC22A17, BAK1, ZIM2, PEG3, HSPE1-MOB4, HSPE1, ATG4B,
THAP4, SFSWAP, LZTR1, ZDHHC3, CFAP298-TCP10L, TAPBP, B4GALNT1, PSME1, CISD1, ALAS1, VASP, QRFP, PROB1, ICAM1, AKR1B10, CATSPER4, GNAZ, USP15, PDHX, CSNK1G2, LRRC1, ACER3, ABL1, AMOT, PARD3,
FHIT, CNOT4, COASY, NRCAM, DENND2A, BARX1, QKI, NRG2, PCDH1, PPT2, BFSP1, AMACR, GFPT2, IRF8, BEST1, NPTN, KCNK9, UAP1L1, MAFK, RILPL1, IL17RE, LCN2, UQCC2, QSER1, LINC02762,
ZIC2, SIN3A, CDK19, ARHGAP9, LFNG, ANKRD27, POLR3H, TREML1, MPRIP, RIMKLA, WIF1, HNRNPL, AHDC1, RAB1A, FBXO11, DNAJC22, SENP5, BRINP1, UACA, SEPHS1, ZNF609, MTX1, P4HB, MCL1, TBC1D5,
NTN5, ADH5, HOXD1, DCUN1D4, WASHC2C, GRIK5, UGT8, CCN2, ZSCAN29, SDF4, VEGFC, R3HDML, SBF2, RSPO1, ECPAS, MTMR10, LMO4, CPSF6, NALCN, ARMCX5-GPRASP2, MAP3K15, TPI1, SAP30L, SEPSECS, ZNF511,
RNPS1, KCNK5, RYR2, ACAA2, RPS17, FAIM2, NTN4, SMKR1, RNF112, HOXC6, SMIM44, CACNG5, ROPN1, TMEM171, DCAF8, NUP43, ZNF521, IL6ST-DT, PRIMA1, OTUD4, TOB1, ZNF160, PRR5-ARHGAP8, SMARCC2, ZNF395,
EEF2KMT, TET3, TMCO4, MAP4, CLSTN2, FBXO31, DCTN5, PALB2, NRL, RAB6D, ZNF154, CASTOR1, TUBA3D, MRPS5, ARHGEF35, XBP1, CDON, GFPT1, RFX4, SMIM7, WNT3A, MCTP1, VTN, ABAT, PLD6,
BHLHE40, TRAPPC9, YTHDF3, IRAK1, NIFK, SCN1B, NHERF1, NTHL1, TFRC, MSL3, RBM39, TBK1, PANK1, RADIL, FAM120C, VPS37D, SRD5A2, MINDY2, CEBPD, MCM3, TEPSIN, RP9, RETREG1, KIAA1143, NEK10,
TMPRSS4, TMEM187, ARL4D, CYP24A1, HOXD9, PCDH20, ERBB4, DBNDD1, ANXA8L1, RALGPS1, COL7A1, CFAP119, CLDN11, ENC1, EMILIN2, CDK5, SAMD10, AHNAK2, FNDC10, GPR135, ISL1, AFAP1, KRTAP5-2, CCNF, MRGPRE,
MROH6, KLF12, IL15RA, NR2C1, PMEPA1, NUTM2E, PET100, VWCE, TMA16, UBE2L5, NECTIN4, NFATC2IP, RASAL3, SMYD3, MSANTD1, CNTN3, MBLAC1, HOXC9, WDR24, LAD1, OXR1, PGLYRP1, NOMO2, KCNJ3, SH3GLB2,
MADCAM1, TXNL4B, APBB1, ENTPD5, BBOF1, RIMBP3C, RIMBP3, ZNF440, RUNX1T1, IGDCC3, METTL18, PUS7, CD22, KIAA1217, XRN1, LYPD8, PPP2R3A, ZNF148, SH3GL1, TNS1, SLC30A8, SMIM8, ODAD3, CPAP, RABGGTA,
STK25, POFUT1, CGREF1, FBXL17, TUBB, FSTL3, DUS1L, COPA, DDX4, RASSF10, ARL17B, GOLGA6L10, HARS1, PATZ1, HJURP, CCNG2, CYP4X1, ZNF593OS, DRC5, ACSL4, ZNF518B, SNX1, SPATA25, MYL9, ANKRD33B,
IRF2, COL6A2, COX11, STXBP4, UBE2A, SSRP1, RDH14, BRD3, ADRA1A, CLIC4, TPM4, RBFOX1, GCHFR, CABP7, INTS4, ATXN10, TBXA2R, TRIM45, CCND2, ZNRF4, NSMF, AAGAB, GHRL, SV2C, SLC6A8,
PCOLCE2, DCAF12L2, METTL3, SMIM1, GUSB, RTN4RL2, MAX, WNT4, AHCYL2, CYP3A7-CYP3A51P, AMDHD2, SMIM46, UQCRQ, GDF9, EXOC5, SPOPL, AIFM3, KAT2A, DIABLO, PAGR1, FLT3LG, SLC22A3, LATS1, SKIL, BMAL2,
PNPLA4, AMT, ITM2A, TBC1D12, CALHM3, PRSS8, RALY, EIF1B, APOO, IGSF3, YBX1, PERM1, PFN4, DNAH10, MRLN, GSX2, CCDC166, ZNRF3, SNX4, ZNF8, XKR4, SQLE, LRIT1, TMEM185B, LRRC3B,
ZNF662, STON2, ACTN3, TMEM190, CCDC33, USP9Y, XK, TUBGCP3, STMN1, TUBA4B, STAT1, ABHD17A, ZNF584, GK5, ARHGEF17, PELI1, SNAPC4, MDP1, SPRR4, DNAJA3, SNRPD3, CNIH3, NMT2, NFKBIA, RSRP1
